Compound: WAY-624460
Species: Homo sapiens
Database: Probes & Drugs

Targets (9):
- MEN1 (menin 1): biochemical pActivity 4.85
- ESR2 (estrogen receptor 2): biochemical pActivity 5.41
- POLB (DNA polymerase beta): biochemical pActivity 4.85
- ALDH1A1 (aldehyde dehydrogenase 1 family member A1): biochemical pActivity 4.4
- KMT2A (lysine methyltransferase 2A): biochemical pActivity 4.85
- HSD17B10 (hydroxysteroid 17-beta dehydrogenase 10): biochemical pActivity 4.65
- MAPT (microtubule associated protein tau): biochemical pActivity 4.68
- AMPC: biochemical pActivity 6.15
- ESR1 (estrogen receptor 1): biochemical pActivity 5.14
